Organism: Homo sapiens
Source: singleCellBase
Tissue: Breast

Markers, PMID 29091754 (3):
ITGB1, VIM, LAMC2

Markers, PMID 31477929 (3):
FN1, CDH2, VIM

Cell type: Mesenchymal cells, Breast
Papers: A Targetable EGFR-Dependent Tumor-Initiating Program in Breast Cancer | A pooled single-cell genetic screen identifies regulatory checkpoints in the continuum of the epithelial-to-mesenchymal transition
